Focal Segmental Glomerulosclerosis 4
Homo sapiens, Rat Genome Database disease ontology annotations

Identifier: DOID:9001621
Synonyms: APOL1-RELATED CONDITION; FSGS4
Parent terms: is a focal segmental glomerulosclerosis
Evidence codes: IAGP association of genotype and phenotype

Genes annotated directly (1):
- APOL1 (apolipoprotein L1): IAGP from ClinVar PMID:20635188; IAGP from ClinVar PMID:24033266; IAGP from ClinVar PMID:25741868; 1 more | susceptibility, IAGP from OMIM
